GOBP_CELLULAR_RESPONSE_TO_FOLLICLE_STIMULATING_HORMONE_STIMULUS
Homo sapiens, MSigDB 2026.2.Hs, GO biological process

cellular response to follicle-stimulating hormone stimulus

Exact source: GO:0071372

Members (10):
NOTCH1, EDN1, GCLC, SCX, EDNRA, INHBA, GATA1, FSHR, POR, GCLM
